Organism: Homo sapiens
Source: MSigDB 2026.2.Hs, Human Phenotype Ontology

Members (16):
CASP10, PRKCD, CR2, PTCRA, ICOS, NRAS, IKZF2, FAS, SYK, TNFRSF13B, FASLG, CD19, TET2, CTNNBL1, STING1, TNFRSF13C

Gene set: HP_FOLLICULAR_HYPERPLASIA
Follicular hyperplasia. Lymphadenopathy (enlargement of lymph nodes) owing to hyperplasia of follicular (germinal) centers. [https://orcid.org/0000-0002-0736-9199, PMID:23281438, PMID:27929264]
Exact source: HP:0002729
